microRNA set: NONHSAG001562
Species: Homo sapiens
Database: miEAA, NPInter precursor

microRNAs (1):
hsa-mir-29c
